Organism: Homo sapiens
Source: Harmonizome dataset Klijn et al., Nat. Biotechnol., 2015 Cell Line Gene Mutation Profiles
Set type: cell line
Association: gene-cell line associations by mutation of gene in cell line
Measurement: single nucleotide polymorphism by microarray

Genes (175):
PRDM5 AXL DIS3L2 SAC3D1 TRPM3 PIP4K2A ZNF462 VCAN KLHL8 PHF20 PCDHB16 CDYL2 PITRM1 COL6A1 WWP1 GATAD2B KRTAP3-3 TP53 UHRF2 DIP2B ABHD3 RFX7 CPLANE1 UBA6 AIG1
C8orf48 UNC5D HMGN4 ADGRL3 BFSP1 ZIC4 MAPK13 TBCK SOX2 IFT56 KMT2D ELP2 CLDN24 TLN1 ELP4 MTUS2 NFATC2 NCOA2 SLC25A12 CGN NSUN4 BRSK1 NDUFS4 IFT20 NRROS
TRIM36 GAS2L3 NIT1 CDK5RAP2 FGFRL1 SPECC1L ZNF850 ZNF518A BRWD3 DNAJC14 GOSR2 TRRAP TBL3 KALRN HYDIN SOCS1 CIDEC EFHC2 INTS1 PRKAA2 FAM149B1 IRF2 DLG5 FBXW7 BBS5
SYNE3 FGD3 CHKB CNST TTN STK26 HACE1 KCNC2 EPN1 DGAT1 AIPL1 SPTAN1 CCDC47 ARHGEF11 SREBF2 ATP13A3 DHX38 SCN3A SEZ6L TEX9 BZW2 ZAP70 ZFHX4 CPNE3 LRP12
EPHA4 RAB28 KMT2B CARD19 DLL4 ANKS1B FAABTP ITPRIPL2 SBF1 SPEN RBBP6 WDTC1 APBA2 MDFI TENM1 CENPB HERC5 CNR1 MAGEL2 MAP4 KCNH8 PHLDB3 GTF3C1 MCTP1 ZNF354B
C1QTNF3 ZNF670 ZNF536 UBE3D PCDHGA2 KRTAP12-2 RABGAP1L SHPRH DOP1B NICOL1 CREBBP RAB40B EGFR NRIP1 GPAM ACOXL CCDC120 GRIK2 JUNB ZNF185 YAE1 NARF WT1 MRAP SETBP1
KIRREL2 LMO7 ZSCAN22 SLC4A2 PILRA CEP290 NMD3 CHKA ALDH16A1 SLCO5A1 PHF14 DTX4 EXOC3 DDR2 PHKB ZNF71 DNAH11 STXBP5 ARHGEF5 PPIP5K2 EXT1 CEP85L FANCE USP24 ZNF227

Gene set: NCI-H1882
disease: carcinoma; small cell lung cancer (lung primary) (Cell Line Ontology, CLO_0008028)
